Organism: Danio rerio
Source: FishEnrichr library GO Biological Process GeneRIF Predicted zscore
Set type: genes predicted for the term from their co-expression with genes already linked to it

Genes (62):
abrab amh appb arhgap1 arl6 atf6 cacna1aa cacna1ab cacng2a ccdc136b cdh2 chd5 clocka clstn1 cntn1b crb3a dclk2a draxina epha4a fbxo5 galr2b glra1 gna13a gphna gsk3ba
klf2a ldb2a lef1 macf1a maptb mef2d mespaa myod1 ndrg4 nkx2-5 nphs1 ntrk3a pax6b pdha1b ppp3ca pvalb7 rhol robo2 scn8aa shox six1b slc1a2b slc4a4a slc6a5 slc6a9
smad7 snap25a spns2 sptan1 srgap2 stac3 sulf1 tshz3b ubr3 vamp2 zbtb4 znf385c

Gene list: receptor recycling (GO:0001881)
